Organism: Homo sapiens
Source: GeneSigDB
Tissue: Breast
Study organism: Human
Platform: Custom cDNA Array
Source paper: PMID 19930681, Table2-31

Genes (16):
ESR1, IL13RA1, INPP4B, IRF4, LRBA, MFAP2, MYO1C, PPFIA1, PPFIA4, PRIM2, RAB21, RAB31, RAB5C, ST6GAL1, STAT1, TRIM33

Signature: Breast_Cecco09_17genes
Table 2. Genes common with main breast cancer genes signatures-17 genes common with new intrinsic gene list (Zhiyan et al.)
